CORL311
Homo sapiens, Harmonizome dataset DepMap CRISPR Gene Dependency

Small Cell Lung Cancer cell line (Cancer Dependency Map)

Link: https://depmap.org/portal/cell_line/ACH-000187
Set type: cell line
Association: gene-cell line associations by sensitivity of cell line to gene knockdown
Measurement: relative cell proliferation

Genes (481):
BTG4, SOBP, HOATZ, GUCY1A2, CASP5, CARD18, POU2F3, TMPRSS5, CLDN25, SPIB, POU2AF2, C11orf52, EXPH5, CYB5R2, RNF146, CFAP68, CCR3, PYROXD2, USP28, SIK2, PHF21A, HTR3B, KBTBD3, RBM38, FCGR2A,
CASP4, CASP1, GC, SLAMF7, LCORL, DNAJA2, SMKR1, TCF19, ZNF214, ADGRL3, SMIM29, HAO1, C11orf65, IFT140, POGLUT3, USP21, KDM4E, TERT, GLT1D1, DEUP1, SAP25, MYT1, MARCKSL1, LHFPL7, LNX1,
SYT10, CCN6, RAB39A, NNMT, SLC17A9, RDH13, PSPN, KCTD9, COPS7B, PLAC8, SAV1, MNMIP1, ADAMTSL3, GDA, SLC2A3, CSF2, AFTPH, POU2AF3, CASS4, E2F8, ITPRIP, SNX19, OR13F1, NXPE2, ERMARD,
HOXA6, ALAS1, CCDC190, GFI1B, NAT8, AFP, PRSS55, ADAM10, ITLN2, RGL1, TTC12, NOX4, CCDC191, FBLN1, WDPCP, ANKK1, SGCG, ZNF606, GRTP1, PDGFRA, PET100, WSB2, ZCCHC13, CDK5RAP2, ATF1,
SBF2, ACTN2, ZNF71, OR1N2, ARMH3, MMP9, RBBP8NL, SKIDA1, RUSC1, GLG1, RIN3, HMX2, GRPEL2, CEP112, EVI5L, ADCY8, SEC24C, ZNF550, UGT2B11, TUFT1, PELI2, C18orf63, KCNJ16, CD1D, TP53I11,
USF2, MSANTD3, ASPSCR1, ETFBKMT, SEMA5B, TK1, OTOS, CTH, LRRC74A, DNAJC13, UBE2F, FCGR2B, IGSF10, HDC, HSD17B11, AP1G1, DNPEP, DCDC2B, TEPSIN, NUCB1, OR1L8, OR6C70, FIBIN, TPK1, BLM,
CD8A, TULP1, PDSS2, KBTBD2, GDF11, AFM, SLC26A11, KRT76, ZNF750, OCLN, GCM1, SLC2A2, C6orf136, MTF1, VANGL2, FKTN, ZNF174, PRLHR, CRYBB2, TRIR, SPMIP5, F7, GTF2I, MMRN1, ZNF418,
DIXDC1, PCDHB11, TBX4, ARHGEF15, CCDC198, VSX2, SLAMF9, SCAF8, PRR27, GRID2, NOS1AP, SUCLG1, NIBAN1, PRODH, GRIN3B, CPA2, MT1A, OR2B6, TMEM9B, TAFA5, DAZL, ZSCAN25, GABRA5, CARD16, ESRP2,
RASSF6, HEATR5B, OR2M7, SCMH1, RNF148, TMBIM1, PTPRG, TRIM43, PID1, ERLEC1, ANKDD1A, DEFB132, S100Z, EHBP1, CD52, SLC31A1, MEPE, MFSD11, OCSTAMP, FAS, WDFY2, TXK, PIBF1, RIPOR2, IGFBP5,
SNX4, IL15RA, ALAD, FHOD1, SPNS2, TMSB4X, HORMAD2, RNPEP, TSPO2, DNAJC7, LPIN2, NDUFB5, NMU, VN1R1, MMP24, MAP1LC3B, CDK2AP2, SQLE, CYP26C1, PRKAA2, ZNF442, PDE7B, TMEM127, SMIM15, NDUFA10,
ZNF619, CDHR2, SLC60A1, ZNF350, GFM2, RGS18, CDKL2, HDDC3, PCM1, LKAAEAR1, ADAMTS18, MAGEE1, SYAP1, PLIN5, RCOR2, SLC13A3, MAPKAP1, TF, FDX1, SUCLA2, SPATA46, HIP1, DPPA2, MAT2B, ENPP7,
NR1I3, GNPDA1, OR10T2, TMEM196, PLEKHN1, NDUFA9, C1QTNF1, NLRP13, SPACA7, C6orf58, TMEM140, ZNF667, PACSIN2, CFAP45, DAB1, UCK2, ZBP1, DCT, PET117, PMEPA1, CCDC158, ZBTB45, CEP19, FBXW4, CPD,
PPP1R3B, BTC, FASTKD5, SLC22A11, MEP1A, PLA2G4E, AMBN, DNAH5, FGF14, SHB, MRPS18C, MT1G, UPK2, WNT16, TDRD10, PLPP3, BICD1, CDO1, SEPTIN4, ZNF169, ADAMTSL2, ABCA8, BTD, F3, MRPS33,
TPD52L3, RARRES2, CFAP126, VSTM5, ARSB, GPRIN3, OR2F2, STAP1, SNCA, LY6G5B, SAMD4B, PIGT, MLKL, KRTAP1-4, PAN2, CCNF, POMGNT1, EPS15, GPRC5C, MYB, MT1H, CLEC2L, CSRNP3, NAALAD2, KRT32,
TREML2, MEMO1, LMTK2, CGGBP1, CEP131, NAALADL2, GDAP2, FAM229B, SLTM, TCL1B, GNAO1, ZBED8L, SSTR2, PLLP, MSH4, AANAT, CCDC121, KCNJ9, CMIP, ATP6V0A4, SULT1B1, PRLH, CCDC88A, ACTL8, ST8SIA2,
UGT2B17, ZNF135, TRPM1, C5, ELAVL1, PRELP, TIGD7, SRD5A3, TNFSF13B, GOLPH3L, YOD1, SOX9, SSC5D, KIF9, OR5C1, IRS2, ATG16L2, LIN54, VGLL2, LRRD1, METTL23, TAP2, FZD4, SIGLECL1, ANKRD27,
SPPL3, SLC25A5, ABCB5, EMILIN2, RPUSD3, RABIF, ADAM7, DECR1, PWWP2A, ATP1B2, NECTIN4, REEP1, NDUFB2, ASPHD1, FDFT1, NFATC2, SLC52A2, KRTAP19-8, HSPB2, SOX11, ZNF776, TSPAN9, ICA1, TRUB2, THAP3,
MED15, FAM194C, HPSE, RHOD, OTUD7A, TNNI3, OR2T2, MON2, TMPRSS11E, TCAF1, RGS3, MMD, MRPL51, FBLN5, PCSK9, MMP25, MYL4, FURIN, CIITA, NDUFV2, NET1, DSP, SMOC1, CZIB, STRA8,
OSBPL10, SLAMF1, CSHL1, DLAT, ATOSB, KLK7, TDP1, ABCC3, MTRES1, ARID3B, FAM229A, TFB1M, OR7D2, COA6, REG3G, ASB11, ALLC, OR4D9, ZFP69, DEFB114, CBY1, OR52B2, MYOM2, ALX1, RHOJ,
MRPS2, ZNF655, TMT1A, TMEM109, METTL22, TUBB2B
